Organism: Macaca mulatta
Source: Gene Ontology annotations
Aspect: biological process
Evidence codes: IEA electronic annotation

Genes annotated directly (3):
- NPR2 (natriuretic peptide receptor 2): involved in, IEA
- BDNF (brain derived neurotrophic factor): involved in, IEA
- PRKG1 (protein kinase cGMP-dependent 1): involved in, IEA

Further genes annotated to more specific terms (1):
COBL

GO term: collateral sprouting
The process in which outgrowths develop from the shafts of existing axons.
Identifier: GO:0048668
Parent terms: is a developmental cell growth; is a developmental growth involved in morphogenesis; part of axonogenesis
Child terms with annotated genes: collateral sprouting in absence of injury (1)
